mitochondrial nucleoid (GO:0042645)
Homo sapiens, miEAA, GO Annotations indirect mature

microRNAs (592):
hsa-let-7a-2-3p, hsa-let-7a-5p, hsa-let-7b-5p, hsa-let-7c-3p, hsa-let-7c-5p, hsa-let-7d-5p, hsa-let-7e-5p, hsa-let-7f-5p, hsa-let-7g-3p, hsa-let-7g-5p, hsa-let-7i-5p, hsa-miR-1-3p, hsa-miR-101-3p, hsa-miR-101-5p, hsa-miR-103a-3p, hsa-miR-106a-3p, hsa-miR-106a-5p, hsa-miR-106b-5p, hsa-miR-107, hsa-miR-10a-5p, hsa-miR-10b-5p, hsa-miR-1178-5p, hsa-miR-1182, hsa-miR-1184, hsa-miR-1199-3p,
hsa-miR-1200, hsa-miR-1205, hsa-miR-1207-5p, hsa-miR-122-5p, hsa-miR-1224-5p, hsa-miR-1226-3p, hsa-miR-1229-3p, hsa-miR-1233-5p, hsa-miR-124-3p, hsa-miR-1245a, hsa-miR-1255a, hsa-miR-1255b-5p, hsa-miR-125b-5p, hsa-miR-1260b, hsa-miR-1266-5p, hsa-miR-1267, hsa-miR-127-5p, hsa-miR-1270, hsa-miR-1272, hsa-miR-1273h-3p, hsa-miR-1278, hsa-miR-1279, hsa-miR-129-5p, hsa-miR-1295a, hsa-miR-1301-3p,
hsa-miR-1303, hsa-miR-1304-3p, hsa-miR-1304-5p, hsa-miR-130a-3p, hsa-miR-130b-3p, hsa-miR-132-3p, hsa-miR-1321, hsa-miR-134-3p, hsa-miR-1343-3p, hsa-miR-137-3p, hsa-miR-138-5p, hsa-miR-139-3p, hsa-miR-142-3p, hsa-miR-142-5p, hsa-miR-143-3p, hsa-miR-143-5p, hsa-miR-144-3p, hsa-miR-146b-3p, hsa-miR-148b-5p, hsa-miR-149-5p, hsa-miR-151a-5p, hsa-miR-155-5p, hsa-miR-15a-3p, hsa-miR-15a-5p, hsa-miR-15b-5p,
hsa-miR-16-1-3p, hsa-miR-16-5p, hsa-miR-17-3p, hsa-miR-17-5p, hsa-miR-181a-5p, hsa-miR-1827, hsa-miR-183-5p, hsa-miR-186-5p, hsa-miR-18a-3p, hsa-miR-18b-3p, hsa-miR-190a-3p, hsa-miR-1911-3p, hsa-miR-1913, hsa-miR-1915-3p, hsa-miR-192-5p, hsa-miR-193b-3p, hsa-miR-195-5p, hsa-miR-196a-5p, hsa-miR-196b-5p, hsa-miR-197-3p, hsa-miR-1976, hsa-miR-199a-3p, hsa-miR-19a-3p, hsa-miR-19a-5p, hsa-miR-19b-1-5p,
hsa-miR-19b-2-5p, hsa-miR-19b-3p, hsa-miR-200a-3p, hsa-miR-200a-5p, hsa-miR-200b-3p, hsa-miR-200b-5p, hsa-miR-202-3p, hsa-miR-203b-3p, hsa-miR-204-3p, hsa-miR-205-5p, hsa-miR-2054, hsa-miR-206, hsa-miR-20a-3p, hsa-miR-20a-5p, hsa-miR-20b-5p, hsa-miR-2116-5p, hsa-miR-215-3p, hsa-miR-215-5p, hsa-miR-216a-5p, hsa-miR-218-5p, hsa-miR-22-5p, hsa-miR-221-3p, hsa-miR-223-5p, hsa-miR-224-3p, hsa-miR-2355-3p,
hsa-miR-2355-5p, hsa-miR-23a-3p, hsa-miR-24-3p, hsa-miR-26a-1-3p, hsa-miR-26a-2-3p, hsa-miR-26a-5p, hsa-miR-26b-5p, hsa-miR-27b-3p, hsa-miR-28-5p, hsa-miR-2861, hsa-miR-296-3p, hsa-miR-29a-3p, hsa-miR-301a-3p, hsa-miR-301b-3p, hsa-miR-302a-3p, hsa-miR-302a-5p, hsa-miR-302b-3p, hsa-miR-302b-5p, hsa-miR-302c-3p, hsa-miR-302d-3p, hsa-miR-302d-5p, hsa-miR-302e, hsa-miR-3064-5p, hsa-miR-3065-5p, hsa-miR-30b-5p,
hsa-miR-30c-1-3p, hsa-miR-30c-2-3p, hsa-miR-30e-5p, hsa-miR-31-3p, hsa-miR-31-5p, hsa-miR-3121-3p, hsa-miR-3126-3p, hsa-miR-3135b, hsa-miR-3136-3p, hsa-miR-3150b-3p, hsa-miR-3154, hsa-miR-3157-3p, hsa-miR-3158-5p, hsa-miR-3161, hsa-miR-3173-5p, hsa-miR-3176, hsa-miR-3178, hsa-miR-3184-3p, hsa-miR-3187-3p, hsa-miR-3190-5p, hsa-miR-3192-5p, hsa-miR-3194-3p, hsa-miR-3198, hsa-miR-32-5p, hsa-miR-320a-3p,
hsa-miR-320b, hsa-miR-320c, hsa-miR-324-3p, hsa-miR-324-5p, hsa-miR-329-3p, hsa-miR-331-3p, hsa-miR-335-5p, hsa-miR-337-3p, hsa-miR-339-3p, hsa-miR-339-5p, hsa-miR-33a-5p, hsa-miR-340-5p, hsa-miR-346, hsa-miR-34a-5p, hsa-miR-3605-5p, hsa-miR-3606-5p, hsa-miR-3609, hsa-miR-361-5p, hsa-miR-3613-3p, hsa-miR-362-3p, hsa-miR-3620-3p, hsa-miR-3650, hsa-miR-3652, hsa-miR-3663-5p, hsa-miR-3664-3p,
hsa-miR-3664-5p, hsa-miR-3666, hsa-miR-3667-3p, hsa-miR-367-5p, hsa-miR-3678-3p, hsa-miR-3682-3p, hsa-miR-3688-5p, hsa-miR-3690, hsa-miR-371b-5p, hsa-miR-372-3p, hsa-miR-372-5p, hsa-miR-373-3p, hsa-miR-373-5p, hsa-miR-374a-5p, hsa-miR-377-5p, hsa-miR-378a-5p, hsa-miR-3909, hsa-miR-3912-3p, hsa-miR-3915, hsa-miR-3918, hsa-miR-3922-3p, hsa-miR-3926, hsa-miR-3928-5p, hsa-miR-3929, hsa-miR-3934-3p,
hsa-miR-3941, hsa-miR-3976, hsa-miR-412-3p, hsa-miR-421, hsa-miR-422a, hsa-miR-423-3p, hsa-miR-423-5p, hsa-miR-4254, hsa-miR-4255, hsa-miR-4265, hsa-miR-4267, hsa-miR-4269, hsa-miR-4270, hsa-miR-4271, hsa-miR-4273, hsa-miR-4278, hsa-miR-4284, hsa-miR-4287, hsa-miR-4290, hsa-miR-4295, hsa-miR-4296, hsa-miR-4303, hsa-miR-431-5p, hsa-miR-4312, hsa-miR-4313,
hsa-miR-4314, hsa-miR-432-5p, hsa-miR-4322, hsa-miR-4323, hsa-miR-4324, hsa-miR-4325, hsa-miR-4423-5p, hsa-miR-4424, hsa-miR-4428, hsa-miR-4430, hsa-miR-4432, hsa-miR-4435, hsa-miR-4438, hsa-miR-4441, hsa-miR-4443, hsa-miR-4453, hsa-miR-4455, hsa-miR-4458, hsa-miR-4474-3p, hsa-miR-4478, hsa-miR-448, hsa-miR-4486, hsa-miR-4493, hsa-miR-4500, hsa-miR-4509,
hsa-miR-4511, hsa-miR-4512, hsa-miR-4531, hsa-miR-4533, hsa-miR-4538, hsa-miR-454-3p, hsa-miR-4633-5p, hsa-miR-4638-5p, hsa-miR-4639-3p, hsa-miR-4646-5p, hsa-miR-4648, hsa-miR-4649-3p, hsa-miR-4649-5p, hsa-miR-4654, hsa-miR-4662a-3p, hsa-miR-4677-3p, hsa-miR-4677-5p, hsa-miR-4679, hsa-miR-4682, hsa-miR-4684-5p, hsa-miR-4685-3p, hsa-miR-4689, hsa-miR-4693-3p, hsa-miR-4694-3p, hsa-miR-4700-3p,
hsa-miR-4705, hsa-miR-4708-3p, hsa-miR-4709-3p, hsa-miR-4712-3p, hsa-miR-4712-5p, hsa-miR-4716-3p, hsa-miR-4717-3p, hsa-miR-4717-5p, hsa-miR-4719, hsa-miR-4720-3p, hsa-miR-4722-3p, hsa-miR-4722-5p, hsa-miR-4725-3p, hsa-miR-4726-3p, hsa-miR-4727-5p, hsa-miR-4733-3p, hsa-miR-4735-5p, hsa-miR-4739, hsa-miR-4740-3p, hsa-miR-4747-3p, hsa-miR-4747-5p, hsa-miR-4753-5p, hsa-miR-4755-3p, hsa-miR-4756-5p, hsa-miR-4758-3p,
hsa-miR-4763-3p, hsa-miR-4768-3p, hsa-miR-4769-5p, hsa-miR-4770, hsa-miR-4778-3p, hsa-miR-4778-5p, hsa-miR-4779, hsa-miR-4780, hsa-miR-4781-3p, hsa-miR-4784, hsa-miR-4789-5p, hsa-miR-4793-3p, hsa-miR-4796-3p, hsa-miR-4797-5p, hsa-miR-484, hsa-miR-485-5p, hsa-miR-488-3p, hsa-miR-493-5p, hsa-miR-494-3p, hsa-miR-496, hsa-miR-498-5p, hsa-miR-499a-5p, hsa-miR-5001-3p, hsa-miR-5007-5p, hsa-miR-500b-3p,
hsa-miR-5011-5p, hsa-miR-504-3p, hsa-miR-505-3p, hsa-miR-508-5p, hsa-miR-5087, hsa-miR-5089-5p, hsa-miR-511-3p, hsa-miR-512-5p, hsa-miR-5187-5p, hsa-miR-5192, hsa-miR-5196-5p, hsa-miR-5197-5p, hsa-miR-519a-3p, hsa-miR-519b-3p, hsa-miR-519c-3p, hsa-miR-519d-3p, hsa-miR-520a-3p, hsa-miR-520b-3p, hsa-miR-520c-3p, hsa-miR-520d-3p, hsa-miR-520e-3p, hsa-miR-522-3p, hsa-miR-526b-3p, hsa-miR-532-5p, hsa-miR-542-3p,
hsa-miR-544a, hsa-miR-544b, hsa-miR-548a-5p, hsa-miR-548ab, hsa-miR-548ad-5p, hsa-miR-548ae-5p, hsa-miR-548ah-5p, hsa-miR-548ak, hsa-miR-548am-5p, hsa-miR-548an, hsa-miR-548ap-5p, hsa-miR-548aq-5p, hsa-miR-548ar-5p, hsa-miR-548as-5p, hsa-miR-548au-5p, hsa-miR-548av-5p, hsa-miR-548ay-5p, hsa-miR-548b-5p, hsa-miR-548bb-5p, hsa-miR-548c-3p, hsa-miR-548c-5p, hsa-miR-548d-5p, hsa-miR-548h-5p, hsa-miR-548i, hsa-miR-548j-5p,
hsa-miR-548k, hsa-miR-548l, hsa-miR-548n, hsa-miR-548o-5p, hsa-miR-548s, hsa-miR-548w, hsa-miR-548y, hsa-miR-559, hsa-miR-5590-3p, hsa-miR-562, hsa-miR-5681a, hsa-miR-5689, hsa-miR-5690, hsa-miR-5691, hsa-miR-5698, hsa-miR-5701, hsa-miR-5704, hsa-miR-574-5p, hsa-miR-576-5p, hsa-miR-588, hsa-miR-589-3p, hsa-miR-603, hsa-miR-6083, hsa-miR-6086, hsa-miR-6088,
hsa-miR-6128, hsa-miR-613, hsa-miR-6131, hsa-miR-6132, hsa-miR-615-3p, hsa-miR-616-5p, hsa-miR-617, hsa-miR-619-5p, hsa-miR-620, hsa-miR-623, hsa-miR-625-5p, hsa-miR-627-5p, hsa-miR-629-3p, hsa-miR-630, hsa-miR-633, hsa-miR-636, hsa-miR-6499-3p, hsa-miR-6499-5p, hsa-miR-6501-5p, hsa-miR-6504-3p, hsa-miR-6506-5p, hsa-miR-6512-3p, hsa-miR-6515-5p, hsa-miR-6516-5p, hsa-miR-652-3p,
hsa-miR-655-5p, hsa-miR-661, hsa-miR-665, hsa-miR-6715a-3p, hsa-miR-6715b-3p, hsa-miR-6715b-5p, hsa-miR-6720-5p, hsa-miR-6727-3p, hsa-miR-6728-5p, hsa-miR-6729-5p, hsa-miR-6730-5p, hsa-miR-6731-5p, hsa-miR-6732-5p, hsa-miR-6734-3p, hsa-miR-6738-3p, hsa-miR-6739-3p, hsa-miR-6740-3p, hsa-miR-6741-3p, hsa-miR-6742-3p, hsa-miR-6744-5p, hsa-miR-6746-5p, hsa-miR-6747-3p, hsa-miR-6747-5p, hsa-miR-6749-3p, hsa-miR-6751-5p,
hsa-miR-6752-3p, hsa-miR-6752-5p, hsa-miR-6754-3p, hsa-miR-6754-5p, hsa-miR-6758-5p, hsa-miR-6759-3p, hsa-miR-6759-5p, hsa-miR-676-3p, hsa-miR-676-5p, hsa-miR-6760-3p, hsa-miR-6764-5p, hsa-miR-6767-3p, hsa-miR-6771-3p, hsa-miR-6771-5p, hsa-miR-6773-3p, hsa-miR-6776-3p, hsa-miR-6778-3p, hsa-miR-6778-5p, hsa-miR-6780a-3p, hsa-miR-6780b-3p, hsa-miR-6780b-5p, hsa-miR-6782-3p, hsa-miR-6783-3p, hsa-miR-6783-5p, hsa-miR-6788-5p,
hsa-miR-6790-3p, hsa-miR-6794-3p, hsa-miR-6794-5p, hsa-miR-6796-5p, hsa-miR-6799-3p, hsa-miR-6803-5p, hsa-miR-6804-3p, hsa-miR-6805-3p, hsa-miR-6805-5p, hsa-miR-6806-3p, hsa-miR-6807-5p, hsa-miR-6808-5p, hsa-miR-6813-3p, hsa-miR-6821-3p, hsa-miR-6835-5p, hsa-miR-6836-5p, hsa-miR-6837-3p, hsa-miR-6840-3p, hsa-miR-6842-5p, hsa-miR-6843-3p, hsa-miR-6848-3p, hsa-miR-6849-3p, hsa-miR-6852-3p, hsa-miR-6852-5p, hsa-miR-6854-5p,
hsa-miR-6858-5p, hsa-miR-6867-5p, hsa-miR-6871-5p, hsa-miR-6874-3p, hsa-miR-6875-3p, hsa-miR-6878-5p, hsa-miR-6879-3p, hsa-miR-6881-3p, hsa-miR-6884-5p, hsa-miR-6885-3p, hsa-miR-6888-5p, hsa-miR-6893-5p, hsa-miR-6894-5p, hsa-miR-7-5p, hsa-miR-7106-5p, hsa-miR-7108-5p, hsa-miR-7110-5p, hsa-miR-7111-3p, hsa-miR-7112-3p, hsa-miR-7113-3p, hsa-miR-7113-5p, hsa-miR-7114-5p, hsa-miR-7151-3p, hsa-miR-7154-3p, hsa-miR-7154-5p,
hsa-miR-7155-3p, hsa-miR-7156-5p, hsa-miR-7159-5p, hsa-miR-7160-5p, hsa-miR-7162-3p, hsa-miR-744-3p, hsa-miR-744-5p, hsa-miR-765, hsa-miR-766-3p, hsa-miR-766-5p, hsa-miR-769-5p, hsa-miR-770-5p, hsa-miR-7703, hsa-miR-7976, hsa-miR-7977, hsa-miR-8054, hsa-miR-8055, hsa-miR-8057, hsa-miR-8060, hsa-miR-8062, hsa-miR-8064, hsa-miR-8079, hsa-miR-8081, hsa-miR-8085, hsa-miR-8087,
hsa-miR-8485, hsa-miR-873-5p, hsa-miR-874-5p, hsa-miR-877-3p, hsa-miR-877-5p, hsa-miR-889-5p, hsa-miR-891a-3p, hsa-miR-924, hsa-miR-92a-3p, hsa-miR-92b-3p, hsa-miR-93-3p, hsa-miR-93-5p, hsa-miR-937-5p, hsa-miR-939-3p, hsa-miR-940, hsa-miR-98-5p, hsa-miR-99a-5p
